# ARSD

Organism: Homo sapiens
Source: miEAA, NPInter mature

microRNAs (16):
- hsa-miR-10b-3p
- hsa-miR-1224-3p
- hsa-miR-181a-3p
- hsa-miR-181b-5p
- hsa-miR-181c-3p
- hsa-miR-181d-5p
- hsa-miR-2276-3p
- hsa-miR-331-3p
- hsa-miR-4253
- hsa-miR-4262
- hsa-miR-432-3p
- hsa-miR-499a-3p
- hsa-miR-502-3p
- hsa-miR-544a
- hsa-miR-590-3p
- hsa-miR-618
